Cell type: Epithelial cell, Prostate
Species: Homo sapiens
Database: CellMarker 2.0
Cell Ontology: CL:0000066
Papers: Estrogen-initiated transformation of prostate epithelium derived from normal human prostate stem-progenitor cells. Endocrinology 2011 (PMID 21427218) | Involvement of O-glycosylation defining oncofetal fibronectin in epithelial-mesenchymal transition process. Proceedings of the National Academy of Sciences of the United States of America 2011 (PMID 22006308) | Beta-catenin is elevated in human benign prostatic hyperplasia specimens compared to histologically normal prostate tissue. American journal of clinical and experimental urology 2015 (PMID 25606577) | Reversion of epithelial-mesenchymal transition by a novel agent DZ-50 via IGF binding protein-3 in prostate cancer cells. Oncotarget 2017 (PMID 29108245) | A molecular portrait of epithelial-mesenchymal plasticity in prostate cancer associated with clinical outcome. Oncogene 2019 (PMID 30194451)
Tissue: Prostate
Condition: normal

Marker genes (9):
- Cytokeratin-18: experiment (PMID 21427218)
- E-Cadherin: experiment (PMID 22006308, 25606577, 29108245)
- Cytokeratin-8: experiment (PMID 21427218)
- EPCAM (epithelial cell adhesion molecule): experiment (PMID 30194451)
- CDH1 (cadherin 1): experiment (PMID 30194451)
- ESRP2 (epithelial splicing regulatory protein 2): experiment (PMID 30194451)
- CKAP4 (cytoskeleton associated protein 4): experiment (PMID 21427218)
- ESRP1 (epithelial splicing regulatory protein 1): experiment (PMID 30194451)
- Androgen receptor: experiment (PMID 21427218)
